# induction of negative chemotaxis

Organism: Homo sapiens
Source: Gene Ontology annotations
Aspect: biological process
Evidence codes: IDA direct assay

Any process that initiates the directed movement of a motile cell or organism towards a lower concentration in a concentration gradient of a specific chemical.

Genes annotated directly (1):
- SLIT2 (slit guidance ligand 2): involved in, IDA PMID:10197527

Identifier: GO:0050929
Parent terms: is a positive regulation of negative chemotaxis
